Relations of Homo sapiens XRCC4 in MSigDB transcription factor motif sets, through Pathway Commons

XRCC4 has its expression controlled by ELK1; FOXO4; GABPA; GABPB2.